Organism: Homo sapiens
Source: Harmonizome dataset HMDB Metabolites of Enzymes
Set type: metabolite
Association: protein-metabolite associations by manual literature curation
Measurement: association by literature curation

Genes (120):
- PRKCE (protein kinase C epsilon)
- PNLIPRP3 (pancreatic lipase related protein 3)
- PLCB3 (phospholipase C beta 3)
- PLPP2 (phospholipid phosphatase 2)
- VAV3 (vav guanine nucleotide exchange factor 3)
- PCYT1A (phosphate cytidylyltransferase 1A, choline)
- ARAF (A-Raf proto-oncogene, serine/threonine kinase)
- VAV2 (vav guanine nucleotide exchange factor 2)
- KSR1 (kinase suppressor of ras 1)
- ROCK2 (Rho associated coiled-coil containing protein kinase 2)
- PRKCH (protein kinase C eta)
- CHPT1 (choline phosphotransferase 1)
- PLCB2 (phospholipase C beta 2)
- PLCH1 (phospholipase C eta 1)
- LIPC (lipase C, hepatic type)
- DGKZ (diacylglycerol kinase zeta)
- DGKG (diacylglycerol kinase gamma)
- CDS1 (CDP-diacylglycerol synthase 1)
- LIPG (lipase G, endothelial type)
- DGKA (diacylglycerol kinase alpha)
- TNS2 (tensin 2)
- LIPF (lipase F, gastric type)
- DGAT2L6 (diacylglycerol O-acyltransferase 2 like 6)
- UNC13A (unc-13 homolog A)
- PLCZ1 (phospholipase C zeta 1)
- PRKCQ (protein kinase C theta)
- PLCD3 (phospholipase C delta 3)
- RASGRP2 (RAS guanyl releasing protein 2)
- ARHGEF2 (Rho/Rac guanine nucleotide exchange factor 2)
- PLPP1 (phospholipid phosphatase 1)
- PLCG2 (phospholipase C gamma 2)
- VAV1 (vav guanine nucleotide exchange factor 1)
- PLCH2 (phospholipase C eta 2)
- KSR2 (kinase suppressor of ras 2)
- TRPC7 (transient receptor potential cation channel subfamily C member 7)
- PLCG1 (phospholipase C gamma 1)
- TRPC3 (transient receptor potential cation channel subfamily C member 3)
- RACGAP1 (Rac GTPase activating protein 1)
- PLCB1 (phospholipase C beta 1)
- CDS2 (CDP-diacylglycerol synthase 2)
- DEF8 (differentially expressed in FDCP 8 homolog)
- PLCB4 (phospholipase C beta 4)
- RASGRP1 (RAS guanyl releasing protein 1)
- BRAF (B-Raf proto-oncogene, serine/threonine kinase)
- MYO9A (myosin IXA)
- DGKB (diacylglycerol kinase beta)
- CHN1 (chimerin 1)
- RASGRP4 (RAS guanyl releasing protein 4)
- AWAT1 (acyl-CoA wax alcohol acyltransferase 1)
- PNPLA2 (patatin like domain 2, triacylglycerol lipase)
- SGMS1 (sphingomyelin synthase 1)
- CDC42BPB (CDC42 binding protein kinase beta)
- MYO9B (myosin IXB)
- PLEKHM1 (pleckstrin homology and RUN domain containing M1)
- ARHGAP45 (Rho GTPase activating protein 45)
- RASGRP3 (RAS guanyl releasing protein 3)
- UNC13C (unc-13 homolog C)
- PGS1 (phosphatidylglycerophosphate synthase 1)
- PLPP3 (phospholipid phosphatase 3)
- DGAT1 (diacylglycerol O-acyltransferase 1)
- DGKH (diacylglycerol kinase eta)
- CDC42BPA (CDC42 binding protein kinase alpha)
- DGKE (diacylglycerol kinase epsilon)
- GMIP (GEM interacting protein)
- DGKK (diacylglycerol kinase kappa)
- PNLIPRP1 (pancreatic lipase related protein 1)
- PLCD1 (phospholipase C delta 1)
- CDIPT (CDP-diacylglycerol--inositol 3-phosphatidyltransferase)
- STAC2 (SH3 and cysteine rich domain 2)
- PNPLA4 (patatin like domain 4, phospholipase and triacylglycerol lipase)
- RAF1 (Raf-1 proto-oncogene, serine/threonine kinase)
- AKAP13 (A-kinase anchoring protein 13)
- CEL (carboxyl ester lipase)
- STAC3 (SH3 and cysteine rich domain 3)
- PRKCZ (protein kinase C zeta)
- PNLIP (pancreatic lipase)
- ARHGEF28 (Rho guanine nucleotide exchange factor 28)
- LPL (lipoprotein lipase)
- PITPNM1 (phosphatidylinositol transfer protein membrane associated 1)
- CIT (citron rho-interacting serine/threonine kinase)
- ROCK1 (Rho associated coiled-coil containing protein kinase 1)
- PRKCI (protein kinase C iota)
- PLEKHM3 (pleckstrin homology domain containing M3)
- GAL3ST1 (galactose-3-O-sulfotransferase 1)
- TRPC6 (transient receptor potential cation channel subfamily C member 6)
- PLEKHM1P1 (pleckstrin homology and RUN domain containing M1 pseudogene 1)
- PLCD4 (phospholipase C delta 4)
- PRKCA (protein kinase C alpha)
- PRKCD (protein kinase C delta)
- AWAT2 (acyl-CoA wax alcohol acyltransferase 2)
- STAC (SH3 and cysteine rich domain)
- PRKCG (protein kinase C gamma)
- DGKI (diacylglycerol kinase iota)
- DAGLB (diacylglycerol lipase beta)
- PRKD3 (protein kinase D3)
- CDC42BPG (CDC42 binding protein kinase gamma)
- SGMS2 (sphingomyelin synthase 2)
- PDZD8 (PDZ domain containing 8)
- DGKQ (diacylglycerol kinase theta)
- SNTG1 (syntrophin gamma 1)
- RAPGEF2 (Rap guanine nucleotide exchange factor 2)
- PRKCB (protein kinase C beta)
- DGKD (diacylglycerol kinase delta)
- PRKD1 (protein kinase D1)
- PLCE1 (phospholipase C epsilon 1)
- MOGAT1 (monoacylglycerol O-acyltransferase 1)
- PNPLA3 (patatin like domain 3, 1-acylglycerol-3-phosphate O-acyltransferase)
- CHN2 (chimerin 2)
- RASSF1 (Ras association domain family member 1)
- ARHGAP29 (Rho GTPase activating protein 29)
- RASSF5 (Ras association domain family member 5)
- UNC13B (unc-13 homolog B)
- PNLIPRP2 (pancreatic lipase related protein 2 (gene/pseudogene))
- AGK (acylglycerol kinase)
- DGAT2 (diacylglycerol O-acyltransferase 2)
- MOGAT3 (monoacylglycerol O-acyltransferase 3)
- LIPE (lipase E, hormone sensitive type)
- PRKD2 (protein kinase D2)
- DAGLA (diacylglycerol lipase alpha)
- MOGAT2 (monoacylglycerol O-acyltransferase 2)

Gene set: DG(22:6(4Z,7Z,10Z,13Z,16Z,19Z)/18:2(9Z,12Z)/0:0)
Link: http://www.hmdb.ca/metabolites/HMDB07770
